# response to cholesterol

Organism: Canis lupus familiaris
Source: Gene Ontology annotations
Aspect: biological process
Evidence codes: IEA electronic annotation; ISS sequence or structural similarity

Any process that results in a change in state or activity of a cell or an organism (in terms of movement, secretion, enzyme production, gene expression, etc.) as a result of a cholesterol stimulus.

Genes annotated directly (5):
- CCL3 (chemokine (C-C motif) ligand 3): involved in, ISS
- CCR5 (C-C motif chemokine receptor 5): involved in, IEA
- PMVK (phosphomevalonate kinase): involved in, IEA
- TGFB1 (transforming growth factor beta 1): involved in, IEA; ISS
- TGFBR2 (transforming growth factor beta receptor 2): involved in, IEA

Further genes annotated to more specific terms (3):
- GPLD1 (glycosylphosphatidylinositol specific phospholipase D1)
- LRP6 (LDL receptor related protein 6)
- SMO (smoothened, frizzled class receptor)

Identifier: GO:0070723
Parent terms: is a response to sterol; is a response to alcohol
Child terms with annotated genes: cellular response to cholesterol (3)
